Organism: Homo sapiens
Source: Human Phenotype Ontology gene annotations

Genes with this phenotype in their diseases (34):
- ACTA1 (actin alpha 1, skeletal muscle): Congenital fiber-type disproportion myopathy (ORPHA:2020, occasional)
- BRAF (B-Raf proto-oncogene, serine/threonine kinase): Noonan syndrome 7 (OMIM:613706, 2/5)
- CLTCL1 (clathrin heavy chain like 1): Congenital insensitivity to pain with severe intellectual disability (ORPHA:453510, occasional)
- COL2A1 (collagen type II alpha 1 chain): Spondylometaphyseal dysplasia, Schmidt type (ORPHA:93316, occasional)
- COX8A (cytochrome c oxidase subunit 8A): mitochondrial complex IV deficiency, nuclear type 15 (OMIM:619059, 1/1)
- CREBBP (CREB binding lysine acetyltransferase): Rubinstein-Taybi syndrome due to CREBBP mutations (ORPHA:353277, occasional)
- CTCF (CCCTC-binding factor): CTCF-related neurodevelopmental disorder (ORPHA:363611, occasional)
- DYRK1A (dual specificity tyrosine phosphorylation regulated kinase 1A): DYRK1A-related intellectual disability syndrome due to 21q22.13q22.2 microdeletion (ORPHA:268261, occasional)
- EDEM3 (ER degradation enhancing alpha-mannosidase like protein 3): congenital disorder of glycosylation, type 2v (OMIM:619493, 2/12)
- EP300 (EP300 lysine acetyltransferase): Rubinstein-Taybi syndrome due to EP300 haploinsufficiency (ORPHA:353284, occasional)
- FOXP2 (forkhead box P2): 7q31 microdeletion syndrome (ORPHA:251061, occasional)
- GALC (galactosylceramidase): Infantile Krabbe disease (ORPHA:206436, occasional)
- GFM2 (GTP dependent ribosome recycling factor mitochondrial GFM2): Combined oxidative phosphorylation defect type 39 (ORPHA:565624, occasional)
- GPT2 (glutamic--pyruvic transaminase 2): Postnatal microcephaly-infantile hypotonia-spastic diplegia-dysarthria-intellectual disability syndrome (ORPHA:477673, frequent)
- GRM7 (glutamate metabotropic receptor 7): neurodevelopmental disorder with seizures, hypotonia, and brain imaging abnormalities (OMIM:618922, 1/11)
- HACD1 (3-hydroxyacyl-CoA dehydratase 1): Congenital fiber-type disproportion myopathy (ORPHA:2020, occasional)
- HNRNPK (heterogeneous nuclear ribonucleoprotein K): Neurodevelopmental disorder-craniofacial dysmorphism-cardiac defect-skeletal anomalies syndrome due to 9q21.3 microdeletion (ORPHA:352665, occasional); Neurodevelopmental disorder-craniofacial dysmorphism-cardiac defect-skeletal anomalies syndrome due to a point mutation (ORPHA:453504, occasional)
- IDH1 (isocitrate dehydrogenase (NADP(+)) 1): Metaphyseal chondromatosis with D-2-hydroxyglutaric aciduria (ORPHA:99646, occasional)
- ITGA7 (integrin subunit alpha 7): Congenital fiber-type disproportion myopathy (ORPHA:2020, occasional)
- MAP3K20 (mitogen-activated protein kinase kinase kinase 20): Congenital fiber-type disproportion myopathy (ORPHA:2020, occasional)
- MT-TE (mitochondrially encoded tRNA glutamic acid): Mitochondrial myopathy with reversible cytochrome C oxidase deficiency (ORPHA:254864, occasional)
- MYL2 (myosin light chain 2): Congenital fiber-type disproportion myopathy (ORPHA:2020, occasional)
- PDE10A (phosphodiesterase 10A): Infantile-onset generalized dyskinesia with orofacial involvement (ORPHA:494526, frequent)
- PIGT (phosphatidylinositol glycan anchor biosynthesis class T): Intellectual disability-seizures-hypophosphatasia-ophthalmic-skeletal anomalies syndrome (ORPHA:369837, occasional)
- PSAP (prosaposin): Infantile Krabbe disease (ORPHA:206436, occasional)
- PUF60 (poly(U) binding splicing factor 60): 8q24.3 microdeletion syndrome (ORPHA:508488, frequent)
- SATB2 (SATB homeobox 2): SATB2-associated syndrome due to a chromosomal rearrangement (ORPHA:251028, frequent)
- SELENON (selenoprotein N): Congenital fiber-type disproportion myopathy (ORPHA:2020, occasional)
- SNRPN (small nuclear ribonucleoprotein polypeptide N): Prader-Willi syndrome due to translocation (ORPHA:177907, occasional)
- TFG (trafficking from ER to golgi regulator): Hereditary motor and sensory neuropathy, Okinawa type (ORPHA:90117, occasional)
- TP63 (tumor protein p63): ankyloblepharon-ectodermal defects-cleft lip/palate syndrome (OMIM:106260, 7/12)
- TPM2 (tropomyosin 2): Congenital fiber-type disproportion myopathy (ORPHA:2020, occasional)
- TPM3 (tropomyosin 3): Congenital fiber-type disproportion myopathy (ORPHA:2020, occasional)
- TRMU (tRNA mitochondrial 2-thiouridylase): Mitochondrial myopathy with reversible cytochrome C oxidase deficiency (ORPHA:254864, occasional)

Phenotype: Nasogastric tube feeding in infancy
Feeding problem necessitating nasogastric tube feeding.
Identifier: HP:0011470
Parent terms: is a Feeding difficulties in infancy; is a Tube feeding
